# medial lobe of larval mushroom body

Organism: Drosophila melanogaster
Source: FlyBase phenotype annotations (phenotypic class, or the anatomical structure affected)

The medial lobe of the larval mushroom body. It is associated with appetitive memory (Eschbach et al., 2020).

Genes whose perturbation gives this phenotype (3):
- bif (bifocal): bif<R47> (third instar larval stage) PMID:18356078; bif<R38> (third instar larval stage) PMID:18356078
- Lar (Leukocyte-antigen-related-like): Lar<5.5> (somatic clone, third instar larval stage) PMID:18356078; Lar<451> (somatic clone, third instar larval stage) PMID:18356078
- Ptp69D (Protein tyrosine phosphatase 69D): Ptp69D<D1689> (absent, somatic clone, third instar larval stage) PMID:18356078

Identifier: FBbt:00110188
Synonyms: horizontal lobe of larval mushroom body
Parent terms: is a mushroom body medial lobe; part of lobe system of larval mushroom body
